Set: PE(18:0/15:0)
Species: Homo sapiens
Database: Harmonizome dataset HMDB Metabolites of Enzymes
Link: http://www.hmdb.ca/metabolites/HMDB08988
Set type: metabolite
Association: protein-metabolite associations by manual literature curation
Measurement: association by literature curation

Genes (42):
- ATP11C (ATPase phospholipid transporting 11C (ATP11C blood group))
- PLA2G5 (phospholipase A2 group V)
- SELENOI (selenoprotein I)
- PLA2G6 (phospholipase A2 group VI)
- PLA2G2D (phospholipase A2 group IID)
- PLSCR3 (phospholipid scramblase 3)
- ATP9A (ATPase phospholipid transporting 9A)
- PLA2G4B (phospholipase A2 group IVB)
- PLA2G12B (phospholipase A2 group XIIB)
- ATP10A (ATPase phospholipid transporting 10A (putative))
- PLA2G4A (phospholipase A2 group IVA)
- PEBP1 (phosphatidylethanolamine binding protein 1)
- PLA2G3 (phospholipase A2 group III)
- PISD (phosphatidylserine decarboxylase)
- PLSCR1 (phospholipid scramblase 1)
- ATP8B2 (ATPase phospholipid transporting 8B2)
- PLSCR2 (phospholipid scramblase 2)
- PLA2G10 (phospholipase A2 group X)
- PLA2G2E (phospholipase A2 group IIE)
- ATP10D (ATPase phospholipid transporting 10D (putative))
- PEMT (phosphatidylethanolamine N-methyltransferase)
- NAPEPLD (N-acyl phosphatidylethanolamine phospholipase D)
- ATP8A2 (ATPase phospholipid transporting 8A2)
- ATP11B (ATPase phospholipid transporting 11B (putative))
- ATP11A (ATPase phospholipid transporting 11A)
- PLD3 (phospholipase D family member 3)
- PLA2G1B (phospholipase A2 group IB)
- PEBP4 (phosphatidylethanolamine binding protein 4)
- PLD2 (phospholipase D2)
- PLD4 (phospholipase D family member 4)
- ATP8B1 (ATPase phospholipid transporting 8B1)
- ATP8B4 (ATPase phospholipid transporting 8B4 (putative))
- PLTP (phospholipid transfer protein)
- PLA2G2F (phospholipase A2 group IIF)
- ATP8A1 (ATPase phospholipid transporting 8A1)
- PLSCR4 (phospholipid scramblase 4)
- ATP10B (ATPase phospholipid transporting 10B (putative))
- CEPT1 (choline/ethanolamine phosphotransferase 1)
- ABHD4 (abhydrolase domain containing 4, N-acyl phospholipase B)
- PLD1 (phospholipase D1)
- ATP8B3 (ATPase phospholipid transporting 8B3)
- PLSCR5 (phospholipid scramblase family member 5)
